Set: endodermal cell differentiation
Species: Homo sapiens
Database: Harmonizome dataset GO Biological Process Annotations 2023
Description: The process in which a relatively unspecialized cell acquires the specialized features of an endoderm cell, a cell of the inner of the three germ layers of the embryo. (Gene Ontology, GO_0035987)
Link: http://amigo.geneontology.org/amigo/term/GO_0035987
Set type: biological process
Association: gene-biological process associations from curated gene annotations
Measurement: association by literature curation

Genes (32):
CDC73, COL11A1, COL12A1, COL4A2, COL6A1, COL7A1, COL8A1, CTR9, FN1, HMGA2, INHBA, ITGA4, ITGA5, ITGA7, ITGAV, ITGB2, ITGB5, LAMA3, LAMB1, LAMB3, LEO1, MIXL1, MMP14, MMP15, MMP2,
MMP8, MMP9, NODAL, PEX2, RTF1, SETD2, VTN
